Ganglion cells, Muller glia
Gallus gallus, singleCellBase

Subtypes: Retinal ganglion cells
Papers: Gene regulatory networks controlling vertebrate retinal regeneration
Tissue: Muller glia

Markers, PMID 33004674 (9):
- EBF3 (EBF transcription factor 3)
- ISL2 (ISL LIM homeobox 2)
- POU4F1 (POU class 4 homeobox 1)
- POU4F2 (POU class 4 homeobox 2)
- POU4F3 (POU class 4 homeobox 3)
- RBFOX3 (RNA binding fox-1 homolog 3)
- RBPMS (RNA binding protein, mRNA processing factor)
- SNCG (synuclein gamma)
- THY1 (Thy-1 cell surface antigen)
